# transmedullary Y neuron TmY5

Organism: Drosophila melanogaster
Source: Alliance of Genome Resources curated wild-type expression

Transmedullary Y narrow field neuron that terminates with both fine and bleb-type arborizations in lobula layers 5 and 6, and in lobula plate layers 1, 2, 3 and 4, but it has only fine arborizations in lobula layer 4. It has both fine and bleb-type arborizations in medulla layer M10, but displays only fine arborizations in medulla layers M3, M5, M6, the serpentine layer, M8 and M9 (Morante and Desplan, 2008; Fischbach and Dittrich, 1989). It is a cholinergic neuron (Varija Raghu et al., 2011).

Genes expressed here (2):
- ey (eyeless): (adult stage, in situ reporter) PMID:18403201
- ChAT (Choline acetyltransferase): (adult stage, in situ reporter) PMID:21120933

Identifier: FBbt:00003822
Synonyms: TmY5
Parent terms: is a transmedullary Y neuron; is a narrow field transmedullary neuron; is a adult cholinergic neuron
